regulation of fatty acid oxidation (GO:0046320)
Rattus norvegicus, miEAA, GO Annotations indirect mature

microRNAs (2):
- rno-miR-107-3p
- rno-miR-192-5p
